Organism: Homo sapiens
Source: BloodGen3 blood transcription modules
Method: co-expression across 16 blood transcriptome conditions

Genes (69):
ADD1, AP3S2, ARF3, ATG3, ATP7A, BTBD7, CDH2, CHMP4B, COX6B1, CUL4A, DHRSX, DIPK1A, DNAJC13, EIF4EBP3, EIF4G2, FBXW11, FBXW2, FCN1, GIMAP4, GTF2E1, HYAL3, JTB, KIT, KLF12, KLF2,
KMT2E, LASP1, LOC643389, LPIN2, LTA4H, LY6G5C, MACROH2A1, HS.363526, HS.369017, HS.426929, HS.534680, HS.556018, HS.563361, HS.568690, MPZL2, NSD3, P2RY2, PAQR7, PIGO, PKNOX1, PKP4, PLEKHM2, PROSER2, PURB, RAB37, RRAGB, S100A4, S100A9, SCAND1, SEC16A, SGPL1,
SNRNP48, SPHK1, SSH3, STK24, TMEM11, TRERF1, TTC9C, TTLL4, UBR4, UNC13A, WDFY2, ZFC3H1, ZHX2

Module: M16.27
Module aggregate: A32
